GO0042473 outer ear morphogenesis
Homo sapiens, miEAA, miRWalk GO mature

microRNAs (23):
- hsa-miR-562
- hsa-miR-148a-3p
- hsa-miR-26b-5p
- hsa-miR-214-3p
- hsa-miR-130b-3p
- hsa-miR-183-5p
- hsa-miR-744-5p
- hsa-miR-10a-5p
- hsa-miR-181b-5p
- hsa-miR-1180-3p
- hsa-miR-103a-3p
- hsa-miR-484
- hsa-miR-34a-5p
- hsa-miR-210-3p
- hsa-miR-296-3p
- hsa-miR-423-5p
- hsa-miR-320a-3p
- hsa-let-7e-5p
- hsa-miR-16-5p
- hsa-miR-124-3p
- hsa-miR-133b
- hsa-miR-125b-5p
- hsa-miR-424-5p
